# sterol O-acyltransferase activity

Organism: Macaca mulatta
Source: Gene Ontology annotations
Aspect: molecular function
Evidence codes: IEA electronic annotation

Catalysis of the reaction: a long-chain fatty acyl-CoA + a sterol = a sterol ester + CoA.

Genes annotated directly (2):
- SOAT1 (sterol O-acyltransferase 1): enables, IEA
- SOAT2 (sterol O-acyltransferase 2): enables, IEA

Identifier: GO:0004772
Parent terms: is a acyltransferase activity, transferring groups other than amino-acyl groups
Child terms with annotated genes: cholesterol O-acyltransferase activity (2)
